Relations of Homo sapiens GON7 in MSigDB transcription factor motif sets, through Pathway Commons

GON7 has its expression controlled by E2F1; E2F4; OR5I1; RB1; SP1; TFDP1; TFDP2.